ICD10:D680
Homo sapiens, DISEASES (Jensen lab), knowledge channel; confidence from 1 to 5

Genes annotated directly (1):
- VWF (von Willebrand factor): confidence 5, MedlinePlus
